Relations of Homo sapiens NUDC in MSigDB transcription factor motif sets, through Pathway Commons

NUDC has its expression controlled by ARNT; ELK1; MAX; MYC; RFX1.